# taurine transmembrane transporter activity (GO:0005368)

Organism: Homo sapiens
Source: miEAA, GO Annotations indirect mature

microRNAs (58):
hsa-miR-105-5p, hsa-miR-1226-3p, hsa-miR-1228-5p, hsa-miR-1295b-3p, hsa-miR-134-5p, hsa-miR-143-5p, hsa-miR-151a-3p, hsa-miR-15a-3p, hsa-miR-186-5p, hsa-miR-18a-5p, hsa-miR-203b-3p, hsa-miR-219a-1-3p, hsa-miR-23a-3p, hsa-miR-27b-5p, hsa-miR-3118, hsa-miR-3147, hsa-miR-329-3p, hsa-miR-335-5p, hsa-miR-362-3p, hsa-miR-3671, hsa-miR-375-3p, hsa-miR-381-5p, hsa-miR-3941, hsa-miR-3944-5p, hsa-miR-421,
hsa-miR-423-5p, hsa-miR-4259, hsa-miR-4453, hsa-miR-4499, hsa-miR-4530, hsa-miR-4538, hsa-miR-4649-5p, hsa-miR-4709-5p, hsa-miR-4717-5p, hsa-miR-4719, hsa-miR-4756-3p, hsa-miR-4789-3p, hsa-miR-500a-5p, hsa-miR-5197-5p, hsa-miR-548as-3p, hsa-miR-5704, hsa-miR-571, hsa-miR-603, hsa-miR-607, hsa-miR-6079, hsa-miR-634, hsa-miR-6507-5p, hsa-miR-6729-5p, hsa-miR-6767-3p, hsa-miR-6825-5p,
hsa-miR-6857-3p, hsa-miR-6872-3p, hsa-miR-767-5p, hsa-miR-7853-5p, hsa-miR-8485, hsa-miR-922, hsa-miR-943, hsa-miR-96-5p
